Diabetic Foot
Homo sapiens, miEAA, HMDD precursor

microRNAs (2):
- hsa-mir-126
- hsa-mir-203a
